Phenotype: resistance to chemicals: increased (micafungin)
Species: Candida albicans SC5314
Database: Candida Genome Database phenotype annotations
Parent terms: is a resistance to chemicals: increased

Genes whose perturbation gives this phenotype (1):
- GSC1 (1,3-beta-glucan synthase): unspecified, homozygous diploid, classical genetics PMID:18180350; unspecified, homozygous diploid, classical genetics PMID:20233776; unspecified, heterozygous diploid, classical genetics PMID:20233776
